Phenotype: premature death (part 1 of 3)
Species: Mus musculus
Database: Mouse Genome Informatics, Mammalian Phenotype annotations of single-gene genotypes
Description: death after weaning age, but before the normal life span (Mus: after 3 weeks of age)
Identifier: MP:0002083
Synonyms: abnormal survival/ lethality; reduced life span; reduced lifespan; short life span; shorter life span; survival: premature death
Parent terms: is a abnormal survival
Child terms with annotated genes: pregnancy-related premature death (23); decreased tumor-free survival time (21); sudden unexpected death in epilepsy (1)

Genes whose perturbation gives this phenotype (1067):
- Ccdc154: Ccdc154<ntl>/Ccdc154<ntl> PMID:20121924
- Ptprs: Ptprs<tm1Mtr>/Ptprs<tm1Mtr> PMID:19273906
- Hsd17b2: Hsd17b2<tm1Mpo>/Hsd17b2<tm1Mpo> PMID:18048640
- Zfhx3 (zinc finger homeobox 3): Zfhx3<tm1.2Jtd>/Zfhx3<+> PMID:22644989
- Uox: Uox<tm1Bay>/Uox<tm1Bay> PMID:8290593; Uox<em1Cli>/Uox<em1Cli> PMID:28729031
- Dnaaf5: Dnaaf5<em1Slb>/Dnaaf5<em1Slb> PMID:37104040; Dnaaf5<em1Slb>/Dnaaf5<em2Slb> PMID:37104040
- Tph2: Tph2<tm1Bdr>/Tph2<tm1Bdr> PMID:19520831
- Rock2: Rock2<tm1Sna>/Rock2<tm1Sna> PMID:12832488
- Usf2: Usf2<tm1Msw>/Usf2<tm1Msw> PMID:9520440
- Sirt6: Sirt6<tm2.1Cxd>/Sirt6<tm2.1Cxd> PMID:20847051; Sirt6<tm2.2Cxd>/Sirt6<tm2.2Cxd> PMID:20847051; Sirt6<tm1Fwa>/Sirt6<tm1Fwa> PMID:28448551
- Bcat2: Bcat2<m1Ytc>/Bcat2<m1Ytc> PMID:14755340; Bcat2<mpc91H>/Bcat2<mpc91H> PMID:27534441
- Vax1: Vax1<tm1Pgr>/Vax1<tm1Pgr> PMID:10601036
- Abca5: Abca5<tm1Akya>/Abca5<tm1Akya> PMID:15870284
- Capn5: Capn5<tm1Nde>/Capn5<tm1Nde> PMID:14749380
- Bmal1: Bmal1<tm1Bra>/Bmal1<tm1Bra> PMID:16847346; Bmal1<tm1Bra>/Bmal1<tm1Bra> PMID:16944268
- Tshr: Tshr<hyt-3J>/Tshr<hyt-3J>
- Pmm2: Pmm2<tm1.1Jins>/Pmm2<tm2.1Jins> PMID:27053713
- Nudt15: Nudt15<em1Maska>/Nudt15<em1Maska> PMID:31645647; Nudt15<em1Maska>/Nudt15<+> PMID:31645647
- Usp18: Usp18<tm1Dez>/Usp18<tm1Dez> PMID:12208842
- G6pc1: G6pc1<tm1Jyc>/G6pc1<tm1Jyc> PMID:8640227
- Gnpat: Gnpat<tm1Just>/Gnpat<tm1Just> PMID:12874108
- Pax5: Pax5<tm1Mbu>/Pax5<tm1Mbu> PMID:8790871
- Igh: Igh<tm1(PAX5)Mbu>/Igh<tm1(PAX5)Mbu> PMID:16968900; Igh<tm1(PAX5)Mbu>/Igh<+> PMID:16968900
- Zc4h2: Zc4h2<em1.1Yqd>/Zc4h2<+> PMID:31336385
- Hnrnph2: Hnrnph2<em2Jpat>/Y PMID:37463454; Hnrnph2<em1Jpat>/Y PMID:37463454
- nur46: nur46/nur46
- Pfkm: Pfkm<tm1Fbos>/Pfkm<tm1Fbos> PMID:19696889
- Sos1: Sos1<tm1.2Rak>/Sos1<tm1.2Rak> PMID:21041952
- Acadvl: Acadvl<tm1Vje>/Acadvl<tm1Vje> PMID:15025677
- Pycr2 (pyrroline-5-carboxylate reductase family, member 2): Pycr2<tm1.1Brre>/Pycr2<tm1.1Brre> PMID:32330411
- Zic3: Zic3<Bn>/Zic3<Bn> PMID:16589192; Zic3<tm1Jwb>/Zic3<tm1Jwb> PMID:17127413; Zic3<tm1Jwb>/Y PMID:17127413
- Mmut: Mmut<em1Cpv>/Mmut<em1Cpv> PMID:34901307
- Kl (klotho): Kl<kl>/Kl<kl> PMID:9363890; Kl<tm1Yin>/Kl<tm1Yin> PMID:14528024; Kl<tm1Lex>/Kl<tm1Lex>; 5 more
- Rps27l: Rps27l<Gt(IST11658B7)Tigm>/Rps27l<Gt(IST11658B7)Tigm> PMID:25144937
- Nfkbia: Nfkbia<tm1.1Pjc>/Nfkbia<tm1.1Pjc> PMID:20696914
- Vps54: Vps54<wr>/Vps54<wr>
- Msra: Msra<tm1Jmo>/Msra<tm1Jmo> PMID:11606777
- Samd4 (sterile alpha motif domain containing 4): Samd4<m1Btlr>/Samd4<m1Btlr> PMID:24799716
- Spry2: Spry2<tm1Ayos>/Spry2<tm1Ayos> PMID:15937482
- rmy: rmy/rmy
- Tnfrsf11a: Tnfrsf11a<del8>/Tnfrsf11a<del8> PMID:15355564; Tnfrsf11a<tm1.1Sral>/Tnfrsf11a<tm1.1Sral> PMID:33724536
- Myh11: Myh11<tm2Peri>/Myh11<tm2Peri> PMID:19011095
- 2310061I04Rik: 2310061I04Rik<m1Ifd>/2310061I04Rik<m1Ifd> PMID:39631040
- Rock1 (Rho-associated coiled-coil containing protein kinase 1): Rock1<tm1Lex>/Rock1<tm1Lex> PMID:19456252
- Gas2l3: Gas2l3<tm1d(EUCOMM)Hmgu>/Gas2l3<tm1d(EUCOMM)Hmgu> PMID:28698371
- Kras: Kras<tm3Tyj>/Kras<tm3Tyj> PMID:27462406; Kras<tm2Tyj>/Kras<+> PMID:11323676; Kras<tm3Tyj>/Kras<+> PMID:11323676; 2 more
- Pfdn5 (prefoldin 5): Pfdn5<nmf5a>/Pfdn5<nmf5a> PMID:20956523
- Chrne (cholinergic receptor, nicotinic, epsilon polypeptide): Chrne<tm1Jrs>/Chrne<tm1Jrs> PMID:9362465; Chrne<tm1Vwi>/Chrne<tm1Vwi> PMID:8917583; Chrne<m1Btlr>/Chrne<m1Btlr>
- Cisd2: Cisd2<tm1Tfts>/Cisd2<tm1Tfts> PMID:19451219; Cisd2<tm1Tfts>/Cisd2<+> PMID:19451219
- Wnt9b: Wnt9b<tm1Amc>/Wnt9b<tm1Amc> PMID:19543268
- Man2a1: Man2a1<tm1Jxm>/Man2a1<tm1Jxm> PMID:11158608
- Gucy1b1: Gucy1b1<tm1.1Frb>/Gucy1b1<tm1.1Frb> PMID:17452643
- Bmp7: Bmp7<Tg(BCL2)114Cro>/Bmp7<Tg(BCL2)114Cro> PMID:9013703
- Ap3b1: Ap3b1<pe>/Ap3b1<pe> PMID:10193444
- Ext1: Ext1<tm1Lex>/Ext1<tm1Lex>
- Nabp2: Nabp2<tm1Schg>/Nabp2<tm1Schg> PMID:23459151
- qvyr: qvyr/qvyr
- Lep: Lep<ob>/Lep<ob> PMID:4588246
- Fbxl20: Fbxl20<tm1Seto>/Fbxl20<tm1Seto> PMID:17803915
- Recql4: Recql4<tm1Glu>/Recql4<tm1Glu> PMID:15703196
- Rps9: Rps9<tm1.1Geno>/Rps9<tm1.1Geno> PMID:35235349
- Tcirg1: Tcirg1<tm1Ypl>/Tcirg1<tm1Ypl> PMID:10581033; Tcirg1<oc>/Tcirg1<oc>; Tcirg1<tm1.2Ywd>/Tcirg1<tm1.2Ywd> PMID:19549681
- Pura (purine rich element binding protein A): Pura<tm1Kkh>/Pura<tm1Kkh> PMID:12972605; Pura<tm1Herm>/Pura<tm1Herm> PMID:22010047
- Exo1: Exo1<tm1Wed>/Exo1<tm1Wed> PMID:12629043; Exo1<tm2Wed>/Exo1<tm2Wed> PMID:23754438; Exo1<tm3.1Wed>/Exo1<tm3.1Wed> PMID:23754438
- Acan: Acan<cmd>/Acan<+> PMID:9192671
- Tgfbr1: Tgfbr1<tm1.1Hcd>/Tgfbr1<+> PMID:24355923
- Rb1: Rb1<tm1Tyj>/Rb1<+> PMID:12498715; Rb1<tm1Tyj>/Rb1<+> PMID:17893233; Rb1<tm1Tyj>/Rb1<+> PMID:21788502
- E2f5: E2f5<tm1Dli>/E2f5<tm1Dli> PMID:9553039
- Sqor: Sqor<em1.1Chji>/Sqor<em1.1Chji> PMID:32923620
- Dnase1: Dnase1<tm1Tmo>/Dnase1<tm1Tmo> PMID:10835632; Dnase1<tm1Tmo>/Dnase1<+> PMID:10835632
- Tle4: Tle4<tm1.2Dasw>/Tle4<tm1.2Dasw> PMID:25153823
- Trp53: Trp53<tm1Brd>/Trp53<tm1Brd> PMID:16670198; Trp53<tm1Brd>/Trp53<tm1Brd> PMID:1552940; Trp53<tm1Tyj>/Trp53<tm1Tyj> PMID:11696456; 37 more
- Cacna1c (calcium channel, voltage-dependent, L type, alpha 1C subunit): Cacna1c<tm2Itl>/Cacna1c<+> PMID:24371506
- Rit1: Rit1<tm1.1Tumg>/Rit1<+> PMID:30898653
- Nrp1: Nrp1<tm1.1Izac>/Nrp1<tm1.1Izac> PMID:24401374
- Tlr2: Tlr2<tm1Kir>/Tlr2<tm1Kir> PMID:17408640
- Hba (hemoglobin alpha chain complex): Hba<b2(th)>/Hba<+> PMID:630073
- Slc40a1: Slc40a1<tm1.1Mmfe>/Slc40a1<tm1.1Mmfe> PMID:25100063
- Traf3ip2: Traf3ip2<adjm>/Traf3ip2<adjm> PMID:20660351; Traf3ip2<tm1.1Lix>/Traf3ip2<tm1.1Lix> PMID:18624351
- Nat8l: Nat8l<tm1.2Meck>/Nat8l<tm1.2Meck> PMID:26511242
- Ptpn6: Ptpn6<me-v>/Ptpn6<me-v> PMID:6380298; Ptpn6<me-B2>/Ptpn6<me-B2> PMID:21435452; Ptpn6<me>/Ptpn6<me> PMID:2884254
- Casp3: Casp3<tm1Dsp>/Casp3<tm1Dsp> PMID:15156583; Casp3<tm1Mak>/Casp3<tm1Mak> PMID:15831467
- Jam3: Jam3<tm1Lex>/Jam3<tm1Lex> PMID:19533782
- Dnm1: Dnm1<Ftfl>/Dnm1<tm1.2Frk> PMID:27363778
- Hmgb1: Hmgb1<tm1Meb>/Hmgb1<tm1Meb> PMID:10391216
- Fnip1: Fnip1<tm1.2Baba>/Fnip1<tm1.2Baba> PMID:25775561
- Flnb: Flnb<Gt(BGB085)Byg>/Flnb<Gt(BGB085)Byg> PMID:17360453
- Pkd2: Pkd2<tm2Som>/Pkd2<+> PMID:10615132; Pkd2<tm1Som>/Pkd2<tm2Som> PMID:10615132
- Kcna1: Kcna1<tm1Tem>/Kcna1<tm1Tem> PMID:9581771; Kcna1<tm1Tem>/Kcna1<tm1Tem> PMID:20392939
- Ift56: Ift56<hop-hpy>/Ift56<hop-hpy>
- Fezf2 (Fez family zinc finger 2): Fezf2<tm1Hibi>/Fezf2<tm1Hibi> PMID:15188439
- Nfic: Nfic<tm1Rmg>/Nfic<tm1Rmg> PMID:12529411
- Bdkrb2: Bdkrb2<tm1Jfh>/Bdkrb2<tm1Jfh> PMID:16604193
- Slc22a5: Slc22a5<jvs>/Slc22a5<jvs> PMID:9140816
- Tbx3: Tbx3<tm2.1Moon>/Tbx3<tm2.1Moon> PMID:22203979
- Gja1 (gap junction protein, alpha 1): Gja1<M1Jrt>/Gja1<+> PMID:16155213
- Psmb10 (proteasome (prosome, macropain) subunit, beta type 10): Psmb10<Tub6>/Psmb10<Tub6> PMID:29654304; Psmb10<tm1Mgro>/Psmb10<Tub6> PMID:29654304
- Srrm3: Srrm3<Gt(IST12726F8)Tigm>/Srrm3<Gt(IST12726F8)Tigm> PMID:30995482
- Irf8: Irf8<tm1Hor>/Irf8<tm1Hor> PMID:8861914; Irf8<tm1Hor>/Irf8<+> PMID:8861914
- Eef1a2: Eef1a2<wst>/Eef1a2<wst>; Eef1a2<em#Abb>/Eef1a2<em#Abb> PMID:32160274; Eef1a2<em1Abb>/Eef1a2<em1Abb> PMID:32160274
- Pex1: Pex1<tm1.1Sjms>/Pex1<tm1.1Sjms> PMID:24503136
- Hsd17b4: Hsd17b4<tm1Baes>/Hsd17b4<tm1Baes> PMID:23777740
- Lpo: Lpo<em1Zlu>/Lpo<em1Zlu> PMID:34127712
- Mlh1: Mlh1<tm1Rak>/Mlh1<tm1Rak> PMID:10096563; Mlh1<tm1Rak>/Mlh1<tm1Rak> PMID:18337503; Mlh1<tm1Wed>/Mlh1<tm1Wed> PMID:18337503; 3 more
- Tcf3: Tcf3<tm1Zhu>/Tcf3<tm1Zhu> PMID:9584174; Tcf3<tm2Wein>/Tcf3<tm2Wein> PMID:9584174; Tcf3<tm6(Esr1*)Zhu>/Tcf3<tm6(Esr1*)Zhu> PMID:19822014; 2 more
- Lactb2: Lactb2<Tg(Igh-Meis1)2770Amb>/Lactb2<Tg(Igh-Meis1)2770Amb> PMID:12374767
- Otx1: Otx1<tm1Asim>/Otx1<tm1Asim> PMID:9477321
- Crhr1: Crhr1<tm1Klee>/Crhr1<tm1Klee> PMID:9655498; Crhr1<tm1Wrst>/Crhr1<tm1Wrst> PMID:9620773
- Gldc: Gldc<Gt(EUCG0001d02)Hmgu>/Gldc<Gt(EUCG0001d02)Hmgu> PMID:25736695
- Mfsd12: Mfsd12<gr>/Mfsd12<gr>
- Rims2: Rims2<tm1.1Schc>/Rims2<tm1.1Schc> PMID:17124501
- Gt(ROSA)26Sor: Gt(ROSA)26Sor<tm1(DTA)Riet>/Gt(ROSA)26Sor<tm1(DTA)Riet> PMID:16791847; Gt(ROSA)26Sor<tm3(CAG-EGFP/Dsred2)Luo>/Gt(ROSA)26Sor<tm3(CAG-EGFP/Dsred2)Luo>; Gt(ROSA)26Sor<tm1(RNAi:Bmpr2)Dliu>/Gt(ROSA)26Sor<+> PMID:17496203; 10 more
- l4Jus29: l4Jus29/l4Jus29 PMID:19267930
- Zfp24: Zfp24<hmcns>/Zfp24<hmcns> PMID:20080941; Zfp24<tm1.2Pop>/Zfp24<tm1.2Pop> PMID:20080941; Zfp24<hmcns-2J>/Zfp24<hmcns-2J>
- Tcra: Tcra<tm1Mom>/Tcra<tm1Mom> PMID:8104709
- sevr: sevr/sevr
- Eml1: Eml1<tm1.2Ics>/Eml1<tm1.2Ics> PMID:31173351; Eml1<tm1.2Ics>/Eml1<+> PMID:31173351; Eml1<tvrm360>/Eml1<tvrm360> PMID:32221352
- Ctsg: Ctsg<tm3.1(PML/RARA)Ley>/Ctsg<+> PMID:20647568; Ctsg<tm2.1(PML/RARA)Ley>/Ctsg<+> PMID:20647568
- Ccdc88a: Ccdc88a<tm1Mat>/Ccdc88a<tm1Mat> PMID:18264090; Ccdc88a<tm3.1Mat>/Ccdc88a<tm3.1Mat> PMID:21632933
- Sulf2: Sulf2<tm1Clrm>/Sulf2<tm1Clrm> PMID:16901266
- Ndrg2: Ndrg2<tm1Kmori>/Ndrg2<tm1Kmori> PMID:24569712; Ndrg2<tm1Kmori>/Ndrg2<+> PMID:24569712
- Sv2a: Sv2a<tm1Baj>/Sv2a<+> PMID:10611374
- Pnpla7: Pnpla7<tm1.2Murm>/Pnpla7<tm1.2Murm> PMID:36719796
- cl: cl/cl
- Kif22: Kif22<tm1.1Tya>/Kif22<tm1.1Tya> PMID:18329364
- Ctc1 (CTS telomere maintenance complex component 1): Ctc1<tm1.1Schg>/Ctc1<tm1.1Schg> PMID:22531781
- Chrna3: Chrna3<tm1Bay>/Chrna3<tm1Bay> PMID:10318955; Chrna3<tm1.1Hwrt>/Chrna3<tm1.1Hwrt> PMID:20128845
- Tardbp: Tardbp<tm3.1Ckjs>/Tardbp<+> PMID:31964415
- Rasa3: Rasa3<scat>/Rasa3<scat> PMID:2383655
- Nil: Nil/Nil<+> PMID:5365943
- Fzd4: Fzd4<tm1Nat>/Fzd4<tm1Nat> PMID:11425903
- Braf: Braf<tm1(ARAF)Urr>/Braf<tm1(ARAF)Urr> PMID:16980614; Braf<tm1Bbd>/Braf<+> PMID:21383153
- H2-DMa: H2-DMa<tm1Luc>/H2-DMa<tm1Luc> PMID:8598041
- Col4a4: Col4a4<m1Btlr>/Col4a4<m1Btlr> PMID:21196518; Col4a4<bwk>/Col4a4<bwk> PMID:24522496; Col4a4<m1H>/Col4a4<m1H> PMID:31892712
- Wnt3a: Wnt3a<tm1Amc>/Wnt3a<vt> PMID:8595882
- Casr: Casr<Nuf>/Casr<Nuf> PMID:15347804
- Ptpn2: Ptpn2<tm1Mtr>/Ptpn2<tm1Mtr> PMID:9271584; Ptpn2<tm1Mtr>/Ptpn2<tm1Mtr> PMID:22590589; Ptpn2<tm2.1Ttig>/Ptpn2<tm2.1Ttig> PMID:22590589
- Il4ra: Il4ra<tm1Fbb>/Il4ra<tm1Fbb> PMID:15142530
- Rbl1: Rbl1<tm1Mru>/Rbl1<tm1Mru> PMID:9819431
- Gabbr1: Gabbr1<tm1Dgen>/Gabbr1<tm1Dgen>
- Dlx1: Dlx1<tm1Jlr>/Dlx1<tm1Jlr> PMID:9187081
- Mlxipl: Mlxipl<tm1Kuy>/Mlxipl<tm1Kuy> PMID:29669261
- Aire: Aire<tm1.1Doi>/Aire<tm1.1Doi> PMID:16172259
- Dbf (doublefoot): Dbf/Dbf<+> PMID:9062079
- Akap12: Akap12<tm1Ihg>/Akap12<tm1Ihg> PMID:18593908
- Plp1: Plp1<jp-rsh>/Y PMID:12645075; Plp1<jp-msd>/Y PMID:17394578; Plp1<jp>/Y PMID:14169723; 4 more
- Epg5: Epg5<tm1Ygz>/Epg5<tm1Ygz> PMID:23479740
- Raf1: Raf1<tm2.1Ara>/Raf1<tm2.1Ara> PMID:22826437
- Hydin (HYDIN, axonemal central pair apparatus protein): Hydin<hy3>/Hydin<hy3>
- hubb: hubb/hubb PMID:4086788
- Msh6 (mutS homolog 6): Msh6<tm1Rak>/Msh6<tm1Rak> PMID:9390556
- Unc93b1: Unc93b1<tm1.1Kmiy>/Unc93b1<tm1.1Kmiy> PMID:21683627
- Ret (ret proto-oncogene): Ret<tm3.1(RET)Jmi>/Ret<+> PMID:15469971; Ret<tm11(RET)Jmi>/Ret<tm11(RET)Jmi> PMID:16452504; Ret<tm1Heno>/Ret<tm2(RET)Jmi> PMID:20392943
- Ttn (titin): Ttn<mdm>/Ttn<mdm>; Ttn<mdm>/Ttn<mdm> PMID:14741210
- Ank2: Ank2<tm2.1Bnt>/Ank2<+> PMID:26168218; Ank2<tm3.1Bnt>/Ank2<+> PMID:26168218
- Lrig2: Lrig2<tm1.1Hhed>/Lrig2<tm1.1Hhed> PMID:24023893
- Nipbl: Nipbl<Gt(RRS564)Byg>/Nipbl<+> PMID:19763162
- Col4a3: Col4a3<tm1Jhm>/Col4a3<tm1Jhm> PMID:24262794; Col4a3<tm1Dec>/Col4a3<tm1Dec> PMID:8956999; Col4a3<tm1Dec>/Col4a3<tm1Dec> PMID:20197625; 2 more
- gro30: gro30/gro30 PMID:12955145
- Ptgs2: Ptgs2<tm1Jed>/Ptgs2<tm1Jed> PMID:7477380; Ptgs2<tm1Unc>/Ptgs2<tm1Unc> PMID:8521477; Ptgs2<tm1Jed>/Ptgs2<tm1Jed> PMID:11115063; 1 more
- Hoxc4: Hoxc4<tm1Mrc>/Hoxc4<tm1Mrc> PMID:8660891
- Spr: Spr<tm1Spo>/Spr<tm1Spo> PMID:16532389; Spr<tm1Lex>/Spr<tm1Lex> PMID:18201550
- Fxr1: Fxr1<tm1Dln>/Fxr1<tm1Dln> PMID:15128702
- Otx2: Otx2<tm1Sia>/Otx2<+> PMID:7590242
- Sox2: Sox2<tm2Skn>/Sox2<tm3Skn> PMID:15240551; Sox2<tm3(TK)Hoch>/Sox2<+> PMID:21982232
- Kdm5b: Kdm5b<Gt(RRO123)Byg>/Kdm5b<Gt(RRO123)Byg> PMID:24802759
- Nhlh1: Nhlh1<tm1Irk>/Nhlh1<tm1Irk> PMID:12077327
- Agl (amylo-1,6-glucosidase, 4-alpha-glucanotransferase): Agl<tm1Geno>/Agl<tm1Geno> PMID:25092169; Agl<tm1a(EUCOMM)Wtsi>/Agl<tm1a(EUCOMM)Wtsi> PMID:24613482
- Bdnf: Bdnf<tm1(Ntf3)Pern>/Bdnf<tm1(Ntf3)Pern> PMID:12620975
- Zic1: Zic1<tm1Jaru>/Zic1<tm1Jaru> PMID:9412507
- Kcnj8: Kcnj8<tm1Sse>/Kcnj8<tm1Sse> PMID:11984590; Kcnj8<em1Nich>/Kcnj8<+> PMID:30089727; Kcnj8<em1Nich>/Kcnj8<em1Nich> PMID:30089727
- Derl2 (Der1-like domain family, member 2): Derl2<tm1.2Hpl>/Derl2<tm1.2Hpl> PMID:21220515
- Htr2c: Htr2c<tm1Jul>/Y PMID:7700379; Htr2c<tm1Jke>/Y PMID:19038216
- Cask: Cask<Tg(Bnlf1)1Wln>/Cask<Tg(Bnlf1)1Wln> PMID:8494785
- Fcgr2b: Fcgr2b<tm1Ttk>/Fcgr2b<tm1Ttk> PMID:10981970
- Oca2: Oca2<p-s>/Oca2<p-s> PMID:14402638; Oca2<p-103G>/Oca2<p-103G>; Oca2<p-12DTR>/Oca2<p-12DTR> PMID:8601493
- S1pr2: S1pr2<tm1Ajml>/S1pr2<tm1Ajml> PMID:16945494; S1pr2<tm1.1Toka>/S1pr2<tm1.1Toka> PMID:24913235
- Atp9a: Atp9a<em1Bcgen>/Atp9a<em1Bcgen> PMID:36604604
- Gdf7: Gdf7<tm1Kng>/Gdf7<tm1Kng> PMID:11356025
- Cln3: Cln3<tm1.1Mem>/Cln3<tm1.1Mem> PMID:12374761
- anx: anx/anx PMID:6595305; anx/anx
- jpl: jpl/jpl
- nmf65: nmf65/nmf65
- cri: cri/cri PMID:5031475
- Pclo: Pclo<tm3.2Sud>/Pclo<tm3.2Sud> PMID:20332206
- Bicd2 (BICD cargo adaptor 2): Bicd2<tm1.1Hgrd>/Bicd2<tm1.1Hgrd> PMID:24614806
- Smpd1: Smpd1<tm1Esc>/Smpd1<tm1Esc> PMID:7670466; Smpd1<tm1Wst>/Smpd1<tm1Wst> PMID:7600574
- F7: F7<tm1(tTA,tetO-F7)Edr>/F7<tm1Pec> PMID:16268461
- Zfp14: Zfp14<tm1Xch>/Zfp14<tm1Xch> PMID:36349645; Zfp14<tm1Xch>/Zfp14<+> PMID:36349645
- Ociad1: Ociad1<tm1.1Msin>/Ociad1<tm1.1Msin> PMID:30952670
- Celf4: Celf4<Ff>/Celf4<Ff> PMID:17677002
- Npc1: Npc1<m1N>/Npc1<m1N> PMID:12528192; Npc1<nmf164>/Npc1<nmf164> PMID:22048958; Npc1<m1N>/Npc1<m1N> PMID:15071184; 12 more
- awg: awg<Tg(GBts1env)832Pkw>/awg<Tg(GBts1env)832Pkw>
- Top3b: Top3b<tm1Jcw>/Top3b<tm1Jcw> PMID:11331780; Top3b<tm1Jcw>/Top3b<+> PMID:11331780
- Ptpn11: Ptpn11<tm4.2Bgn>/Ptpn11<+> PMID:21339643
- Aga: Aga<tm1Vk>/Aga<tm1Vk> PMID:9777961
- Grn: Grn<tm1.1Geno>/Grn<tm1.1Geno> PMID:22733568; Grn<tm2.1Far>/Grn<tm2.1Far> PMID:29511098
- Ercc1 (excision repair cross-complementing rodent repair deficiency, complementation group 1): Ercc1<tm1Jhjh>/Ercc1<tm1Jhjh> PMID:9197240; Ercc1<tm2Jhjh>/Ercc1<tm2Jhjh> PMID:9197240; Ercc1<tm1Jhjh>/Ercc1<tm1Jhjh> PMID:22701168
- Tifab: Tifab<tm1.1Dsta>/Tifab<tm1.1Dsta> PMID:26458771; Tifab<tm1.1Dsta>/Tifab<+> PMID:26458771
- Acadl: Acadl<tm1Uab>/Acadl<tm1Uab> PMID:9861014
- Dguok: Dguok<tm1.1Anka>/Dguok<tm1.1Anka> PMID:31127938
- Foxn1: Foxn1<nu-str>/Foxn1<nu-str>; Foxn1<nu>/Foxn1<nu> PMID:5980117; Foxn1<nu-2J>/Foxn1<nu-2J>; 1 more
- Fdx2: Fdx2<em1(IMPC)Rbrc>/Fdx2<em1(IMPC)Rbrc> PMID:39732391; Fdx2<em1(IMPC)Rbrc>/Fdx2<+> PMID:39732391
- Apoe: Apoe<tm1Unc>/Apoe<tm1Unc> PMID:11726538; Apoe<shl>/Apoe<shl> PMID:10087291
- Fbn1: Fbn1<tm2Rmz>/Fbn1<tm2Rmz> PMID:10097121; Fbn1<tm1Lper>/Fbn1<+> PMID:21152435
- Ryr1: Ryr1<tm3.1Alle>/Ryr1<tm3.1Alle> PMID:30236258
- Tfcp2l1: Tfcp2l1<Gt(pLSABetageo)1Sjt>/Tfcp2l1<Gt(pLSABetageo)1Sjt> PMID:15778975
- Rarg (retinoic acid receptor, gamma): Rarg<tm1Ipc>/Rarg<tm1Ipc> PMID:8388780; Rarg<tm1Blt>/Rarg<tm1Blt> PMID:7631783
- Pkhd1: Pkhd1<tm1Gwu>/Pkhd1<tm1Gwu> PMID:18235088
- Gbe1: Gbe1<tm1Hoa>/Gbe1<tm1Hoa> PMID:21856731; Gbe1<tm2Hoa>/Gbe1<tm2Hoa> PMID:26385640; Gbe1<tm2.1Hoa>/Gbe1<tm2.1Hoa> PMID:26385640
- chohr3: chohr3/chohr3 PMID:15342683
- Gata2: Gata2<tm2(Gata2)Jeng>/Gata2<tm2(Gata2)Jeng> PMID:18233958
- Sulf1: Sulf1<tm1Clrm>/Sulf1<tm1Clrm> PMID:16901266
- C1qa: C1qa<tm1Mjw>/C1qa<tm1Mjw> PMID:9590289
- Mtus1: Mtus1<Gt(RRA048)Byg>/Mtus1<Gt(RRA048)Byg> PMID:22200760
- Pparg: Pparg<tm1.2Auw>/Pparg<tm1.2Auw> PMID:19997628
- Ica1: Ica1<tm1Mdos>/Ica1<tm1Mdos> PMID:11751995
- Kcnma1: Kcnma1<tm1Rwa>/Kcnma1<tm1Rwa> PMID:15184377
- Col3a1: Col3a1<tm1Jae>/Col3a1<tm1Jae> PMID:9050868; Col3a1<m1Lsmi>/Col3a1<+> PMID:21071432
- Agk: Agk<tm1.1Smoc>/Agk<tm1.1Smoc> PMID:31204281; Agk<em1Qiz>/Agk<em1Qiz> PMID:31204281
- Pnpla2: Pnpla2<tm1Rze>/Pnpla2<tm1Rze> PMID:16675698; Pnpla2<tm1Rze>/Pnpla2<tm1Rze> PMID:21857651
- Mtm1: Mtm1<tm1.1Jman>/Y PMID:12391329; Mtm1<tm1Itl>/Y PMID:22068590
- Agpat2: Agpat2<Gt(OST438470)Lex>/Agpat2<Gt(OST438470)Lex> PMID:21051554
- Sirt7: Sirt7<tm1Evbo>/Sirt7<tm1Evbo> PMID:18239138
- Klk4: Klk4<tm1.1Jpsi>/Klk4<tm1.1Jpsi> PMID:19578120
- Dll1: Dll1<m1Mhda>/Dll1<+> PMID:19562077
- Fasl: Fasl<tm1.1Lest>/Fasl<tm1.1Lest> PMID:14764677; Fasl<gld>/Fasl<gld> PMID:6693832; Fasl<del1Hong>/Fasl<del1Hong> PMID:16935260; 2 more
- Neurod4: Neurod4<tm1Kag>/Neurod4<tm1Kag> PMID:11032813
- Mcph1: Mcph1<Gt(RRO608)Byg>/Mcph1<Gt(RRO608)Byg> PMID:20169082
- Glis2: Glis2<tm1Amj>/Glis2<tm1Amj> PMID:18227149
- Ostm1: Ostm1<gl>/Ostm1<gl>; Ostm1<gl>/Ostm1<om> PMID:23160729; Ostm1<om>/Ostm1<om> PMID:23160729
- Atp6v0a4: Atp6v0a4<tm1.1Fekf>/Atp6v0a4<tm1.1Fekf> PMID:22872862; Atp6v0a4<m1Anu>/Atp6v0a4<m1Anu>
- Lmod2: Lmod2<tm1(KOMP)Vlcg>/Lmod2<tm1(KOMP)Vlcg> PMID:26487682; Lmod2<Tn(pb-Act-RFP)1.1Zhu>/Lmod2<Tn(pb-Act-RFP)1.1Zhu> PMID:27274810
- Gusb: Gusb<mps>/Gusb<mps>; Gusb<mps-2J>/Gusb<mps-2J> PMID:11228259; Gusb<mps>/Gusb<mps> PMID:2495302
- Atxn1 (ataxin 1): Atxn1<tm1Hzo>/Atxn1<+> PMID:12086639; Atxn1<tm1Hzo>/Atxn1<+> PMID:17322884
- Tpo: Tpo<R479C>/Tpo<R479C> PMID:16762971
- Edaradd: Edaradd<cr>/Edaradd<cr> PMID:24539712
- Sgms1: Sgms1<tm1Kenw>/Sgms1<tm1Kenw> PMID:21115496
- Pik3r1: Pik3r1<tm1Tka>/Pik3r1<tm1Tka> PMID:9888854
- C1galt1 (core 1 synthase, glycoprotein-N-acetylgalactosamine 3-beta-galactosyltransferase, 1): C1galt1<ptl1>/C1galt1<ptl1> PMID:17062753
- Cycs: Cycs<tm1Mak>/Cycs<tm1Mak> PMID:15907471
- Prnp: Prnp<tm3Lnq>/Prnp<tm3Lnq> PMID:23959875; Prnp<em2.1(Prnp*D178N)Jwat>/Prnp<em2.1(Prnp*D178N)Jwat> PMID:39087478; Prnp<em3.1(Prnp*E200K)Jwat>/Prnp<em3.1(Prnp*E200K)Jwat> PMID:39087478
- Dmrt3: Dmrt3<tm1Hgc>/Dmrt3<tm1Hgc> PMID:17803355
- Vamp8 (vesicle-associated membrane protein 8): Vamp8<tm1.1Hong>/Vamp8<tm1.1Hong> PMID:19841070
- Cap2: Cap2<tm1a(EUCOMM)Wtsi>/Cap2<tm1a(EUCOMM)Wtsi> PMID:26616005; Cap2<tm1e(EUCOMM)Wtsi>/Cap2<tm1e(EUCOMM)Wtsi> PMID:22945801
- Tk1: Tk1<tm1Vnd>/Tk1<tm1Vnd> PMID:12559842
- Dync1h1: Dync1h1<tm1.1Ics>/Dync1h1<+> PMID:36933672
- nad: nad/nad PMID:16542671
- Rassf2: Rassf2<tm1Dlim>/Rassf2<tm1Dlim> PMID:22227519
- Aurkb: Aurkb<tm1.2Mama>/Aurkb<+> PMID:21613325
- Ss18l1: Ss18l1<tm1Ghsh>/Ss18l1<tm1Ghsh> PMID:14716005; Ss18l1<em1Zqi>/Ss18l1<em1Zqi> PMID:30976389
- Timm23 (translocase of inner mitochondrial membrane 23): Timm23<Gt(W023C08)Wrst>/Timm23<+> PMID:19111522
- Slc18a2: Slc18a2<tm1Uhl>/Slc18a2<+> PMID:10521591
- Nphp3: Nphp3<pcy>/Nphp3<pcy> PMID:3712587; Nphp3<pcy>/Nphp3<pcy> PMID:1883968
- Runx1t1: Runx1t1<tm1Fc>/Runx1t1<tm1Fc> PMID:11463846
- Ldb3: Ldb3<tm6.2Chen>/Ldb3<tm6.2Chen> PMID:21303826
- Canx: Canx<tm1.1Osb>/Canx<tm1.1Osb> PMID:26388295
- Uchl1: Uchl1<gad>/Uchl1<gad> PMID:11555633; Uchl1<gad-J>/Uchl1<gad-J> PMID:18771733; Uchl1<tm1Dgen>/Uchl1<tm1Dgen> PMID:20080621; 1 more
- Napa: Napa<hyh>/Napa<hyh>
- Lamp2 (lysosomal-associated membrane protein 2): Lamp2<tm1Psa>/Lamp2<tm1Psa> PMID:10972293
- Sclt1: Sclt1<Tg(CAG-sb10)1Dla>/Sclt1<Tg(CAG-sb10)1Dla> PMID:28486600
- Snap25: Snap25<tm2Mcw>/Snap25<tm2Mcw> PMID:15470145
- Aktip: Fts/Fts<+> PMID:8598454; Aktip<tm1a(EUCOMM)Hmgu>/Aktip<tm1a(EUCOMM)Hmgu> PMID:29635765
- Lhx8: Lhx8<tm1Lmgd>/Lhx8<tm1Lmgd> PMID:10611327
- Magi2: Magi2<tm1Key>/Magi2<tm1Key> PMID:25271328
- Fzd9: Fzd9<tm1Uta>/Fzd9<tm1Uta> PMID:15572594
- Tor1a: Tor1a<tm4.2Wtd>/Tor1a<tm4.2Wtd> PMID:26370418; Tor1a<tm2Wtd>/Tor1a<tm4.2Wtd> PMID:26370418
- Zfp36: Zfp36<tm1Pjb>/Zfp36<tm1Pjb> PMID:8630730; Zfp36<tm4.2Pjb>/Zfp36<tm4.2Pjb> PMID:22491258
- Hgsnat: Hgsnat<tm1a(EUCOMM)Wtsi>/Hgsnat<tm1a(EUCOMM)Wtsi> PMID:27491071
- Atp2a2 (ATPase, Ca++ transporting, cardiac muscle, slow twitch 2): Atp2a2<tm1Ges>/Atp2a2<+> PMID:11389134
- Fryl: Fryl<Gt(Ayu21-T312)Imeg>/Fryl<Gt(Ayu21-T312)Imeg> PMID:29409347
- Gpx7 (glutathione peroxidase 7): Gpx7<tm1Whle>/Gpx7<tm1Whle> PMID:23123197
- Ank3: Ank3<tm1Bnt>/Ank3<tm1Bnt> PMID:9832557
- Bag3 (BCL2-associated athanogene 3): Bag3<tm1.1Chen>/Bag3<tm1.1Chen> PMID:28737513
- Zic5: Zic5<tm1Jaru>/Zic5<tm1Jaru> PMID:15136147
- Nup35: Nup35<m1Apb>/Nup35<m1Apb> PMID:27427419
- Ache (acetylcholinesterase): Ache<tm1.1Hssh>/Ache<tm1.1Hssh> PMID:17038428
- Lrrc8a: Lrrc8a<tm1.1Geha>/Lrrc8a<tm1.1Geha> PMID:24752297
- frqz: frqz/frqz PMID:16972005
- Neu1: Neu1<tm1Adz>/Neu1<tm1Adz> PMID:12023988
- 2310039L15Rik (RIKEN cDNA 2310039L15 gene): 2310039L15Rik<Tg(Prnp-SNCA*A53T)23Mkle>/2310039L15Rik<+> PMID:12084935
- Ahr: Ahr<tm1Gonz>/Ahr<tm1Gonz> PMID:9396142
- Gimap5: Gimap5<tm1Wlr>/Gimap5<tm1Wlr> PMID:18796632; Gimap5<m1Btlr>/Gimap5<m1Btlr> PMID:20190135
- Fga: Fga<tm1Jld>/Fga<tm1Jld> PMID:7649481
- Lmna: Lmna<tm1Stw>/Lmna<tm1Stw> PMID:10579712; Lmna<tm2Stw>/Lmna<tm2Stw> PMID:12748643; Lmna<tm1Gbon>/Lmna<tm1Gbon> PMID:15548545; 19 more
- Relb (Relb proto-oncogene, NFKB subunit): Relb<tm1Brv>/Relb<tm1Brv> PMID:7834753; Relb<Tg(H2-K1/GH1)106Bri>/Relb<Tg(H2-K1/GH1)106Bri> PMID:1443055
- Bub1b: Bub1b<tm1Jvd>/Bub1b<tm1Jvd> PMID:15208629; Bub1b<tm1.1Jvd>/Bub1b<+> PMID:23300461; Bub1b<tm2.1Jvd>/Bub1b<+> PMID:23300461; 3 more
- Tnn: Tnn<tm1b(KOMP)Wtsi>/Tnn<tm1b(KOMP)Wtsi> PMID:33552067
- Sema3a: Sema3a<tm1Mcf>/Sema3a<tm1Mcf> PMID:8849723
- Epb41l3: Epb41l3<tm1.1Jglt>/Epb41l3<tm1.1Jglt> PMID:21966409
- Fancm: Fancm<tm1.1Htr>/Fancm<+> PMID:19561169; Fancm<tm1.1Htr>/Fancm<tm1.1Htr> PMID:19561169
- l4Jus30: l4Jus30/l4Jus30 PMID:19267930
- Nek8 (NIMA (never in mitosis gene a)-related expressed kinase 8): Nek8<jck>/Nek8<jck> PMID:8510385
- Serpinc1: Serpinc1<tm1Dwr>/Serpinc1<tm1Dwr> PMID:14592998
- Slc5a1: Slc5a1<Gt(OST315271)Lex>/Slc5a1<Gt(OST315271)Lex> PMID:23149623
- Prf1 (perforin 1 (pore forming protein)): Prf1<tm1Sdz>/Prf1<tm1Sdz> PMID:12093877
- Fbxo41: Fbxo41<tm1(KOMP)Vlcg>/Fbxo41<tm1(KOMP)Vlcg> PMID:26063905
- Rpa1 (replication protein A1): Rpa1<tm1Wed>/Rpa1<+> PMID:15965476
- Mpz: Mpz<ttrr>/Mpz<ttrr>
- Sall1: Sall1<tm1Mrau>/Sall1<+> PMID:12915476
- Hprt1: Hprt1<tm1Detl>/Hprt1<tm1Detl> PMID:9413985; Hprt1<tm1Detl>/Y PMID:9413985; Hprt1<tm2Detl>/Hprt1<tm2Detl> PMID:12812988; 7 more
- crf26: crf26/crf26
- F13a1: F13a1<tm1Gdi>/F13a1<tm1Gdi> PMID:12529747
- Trak1: Trak1<hyrt>/Trak1<hyrt> PMID:16380713
- Cys1: Cys1<cpk>/Cys1<cpk> PMID:6624875
- Stk11: Stk11<tm1.1Mlfr>/Stk11<+> PMID:16357136; Stk11<tm1Tpm>/Stk11<+> PMID:12218179; Stk11<tm1.2Rdp>/Stk11<+> PMID:18172296; 2 more
- Etv1: Etv1<tm1Tmj>/Etv1<tm1Tmj> PMID:10850491; Etv1<tm2Tmj>/Etv1<tm2Tmj> PMID:10850491
- Npas4: Npas4<tm1Meg>/Npas4<tm1Meg> PMID:18815592; Npas4<tm1Ooe>/Npas4<tm1Ooe> PMID:19001414; Npas4<tm1Ooe>/Npas4<+> PMID:19001414
- Topors: Topors<Gt(DTM034)Byg>/Topors<Gt(DTM034)Byg> PMID:20429939
- fm: fm/fm PMID:970440
- Ung: Ung<tm1Tld>/Ung<tm1Tld> PMID:12934097
- Ulk4: Ulk4<tm1Lex>/Ulk4<tm1Lex> PMID:21746835
- Ggt1: Ggt1<tm1Zuk>/Ggt1<tm1Zuk> PMID:11463821; Ggt1<enu1>/Ggt1<enu1> PMID:9139708
- Ntan1: Ntan1<tm1Avar>/Ntan1<tm1Avar> PMID:10805755
- Acss1: Acss1<tm1Jsak>/Acss1<tm1Jsak> PMID:19187775
- Trpm6: Trpm6<tm1.1Rws>/Trpm6<tm1.1Rws> PMID:19692351; Trpm6<tm1.1Rws>/Trpm6<+> PMID:19692351
- Slc4a1 (solute carrier family 4 (anion exchanger), member 1): Slc4a1<tm1Llp>/Slc4a1<tm1Llp> PMID:17409310
- Wwox (WW domain-containing oxidoreductase): Wwox<tm1Ria>/Wwox<tm1Ria> PMID:17360458; Wwox<Gt(XG218)Byg>/Wwox<Gt(XG218)Byg> PMID:17823927; Wwox<em1Mald>/Wwox<em1Mald> PMID:36828035
- Col17a1: Col17a1<em8Dcr>/Col17a1<em8Dcr> PMID:37796769
- Apc: Apc<Min>/Apc<+> PMID:2296722; Apc<tm1Rak>/Apc<+> PMID:8090754; Apc<Min>/Apc<+> PMID:1541640; 14 more
- Pax8: Pax8<tm1Pgr>/Pax8<tm1Pgr> PMID:9590297
- Eef1d: Eef1d<tm1.2Mkma>/Eef1d<tm1.2Mkma> PMID:30333725
- Xlch: Xlch/? PMID:18424640
- Glb1: Glb1<tm1Jmat>/Glb1<tm1Jmat> PMID:9337086
- tb: tb/tb
- Ap1m2: Ap1m2<tm1.1Ohno>/Ap1m2<tm1.1Ohno> PMID:23684748
- E2f2: E2f2<tm1Zubi>/E2f2<tm1Zubi> PMID:11754817
- E2f4: E2f4<tm1Jrn>/E2f4<tm1Jrn> PMID:10983977
- Drgx: Drgx<tm1And>/Drgx<tm1And> PMID:11498051
- Tlr7: Tlr7<em2Anu>/Tlr7<em2Anu> PMID:35477763; Tlr7<em2Anu>/Tlr7<+> PMID:35477763; Tlr7<em2Anu>/Y PMID:35477763
- Met: Met<tm2Gvw>/Met<+> PMID:15557554; Met<tm3Gvw>/Met<tm3Gvw> PMID:15557554
- Zfp871: Zfp871<tm1a(EUCOMM)Wtsi>/Zfp871<+> PMID:34257081
- Zfand2b: Zfand2b<tm1Otin>/Zfand2b<tm1Otin> PMID:26692333
- Slc9a1: Slc9a1<swe>/Slc9a1<swe> PMID:9335342
- Zfp212: Zfp212<em1Jhsn>/Zfp212<em1Jhsn> PMID:34815492
- Fig4: Fig4<plt1>/Fig4<plt1> PMID:17572665; Fig4<plt1>/Fig4<plt1> PMID:21655088
- Naglu: Naglu<tm1Efn>/Naglu<tm1Efn> PMID:10588735; Naglu<tm1Efn>/Naglu<tm1Efn> PMID:17712420
- Kcnq2: Kcnq2<tm1.1Naas>/Kcnq2<tm1.1Naas> PMID:18483067; Kcnq2<tm1.1Lvi>/Kcnq2<+> PMID:32239694
- Fos: Fos<tm1Pa>/Fos<tm1Pa> PMID:1423615
- Prss3b: Prss3b<tm1.1Satom>/Prss3b<tm1.1Satom> PMID:30487519
- Cdk5rap2: Cdk5rap2<an>/Cdk5rap2<an> PMID:20460369
- Slc4a2: Slc4a2<tm1Ges>/Slc4a2<tm1Ges> PMID:15123620
- Slc52a3: Slc52a3<tm2a(KOMP)Wtsi>/Slc52a3<tm2a(KOMP)Wtsi> PMID:27272163
- Gns: Gns<tm1e(EUCOMM)Hmgu>/Gns<tm1e(EUCOMM)Hmgu> PMID:28334745
- tlss: tlss/tlss
- Tnfsf11: Tnfsf11<tles>/Tnfsf11<tles> PMID:22068587
- Kcnq3: Kcnq3<tm1.1Naas>/Kcnq3<tm1.1Naas> PMID:18483067
- Neurod2: Neurod2<tm1Tap>/Neurod2<tm1Tap> PMID:11356028; Neurod2<tm1Tap>/Neurod2<+> PMID:11356028
- Slc6a3: Slc6a3<tm1Mca>/Slc6a3<tm1Mca> PMID:8628395
- Rabggta: Rabggta<gm>/Rabggta<gm>
- nmf67: nmf67/nmf67
- Napb: Napb<tm1Bros>/Napb<tm1Bros> PMID:21040848
- us: us/us PMID:7906966
- Cebpa: Cebpa<tm8.1Nerl>/Cebpa<tm8.1Nerl> PMID:18394553; Cebpa<tm2Nerl>/Cebpa<tm2Nerl> PMID:11672531; Cebpa<tm4Nerl>/Cebpa<tm4Nerl> PMID:11672531
- Lrrc7 (leucine rich repeat containing 7): Lrrc7<tm1.1Mabk>/Lrrc7<tm1.1Mabk> PMID:22072671
- ag: ag/ag
- Prkdc (protein kinase, DNA activated, catalytic polypeptide): Prkdc<scid>/Prkdc<scid> PMID:6823332; Prkdc<scid>/Prkdc<scid> PMID:15879151; Prkdc<tm1.1Bpcc>/Prkdc<tm1.1Bpcc> PMID:21482716
- Cfap54: Cfap54<Gt(IST10309B2)Tigm>/Cfap54<Gt(IST10309B2)Tigm> PMID:26224312
- Surf1 (surfeit gene 1): Surf1<tm1Zev>/Surf1<tm1Zev> PMID:12566387
- Thim: Thim<Tg(Myh6-TGFB1)1Ljf>/Thim<+> PMID:10644977
- Clcnkb: Clcnkb<tm1.1Doel>/Clcnkb<tm1.1Doel> PMID:27335120
- Fas: Fas<lpr-cg>/Fas<lpr-cg> PMID:2406366; Fas<tm1Osa>/Fas<tm1Osa> PMID:7581453; Fas<lpr>/Fas<lpr> PMID:309911; 6 more
- 1700016L21Rik: 1700016L21Rik<Tg(Itgax-HBEGF/EGFP)57Lan>/0 PMID:12196292; 1700016L21Rik<Tg(Itgax-HBEGF/EGFP)57Lan>/0 PMID:17911589
- Nos3: Nos3<tm1Plh>/Nos3<tm1Plh> PMID:16024729; Nos3<tm1Unc>/Nos3<tm1Unc> PMID:15350840
- Itsn1: Itsn1<tm1.1Mapr>/Itsn1<tm1.1Mapr> PMID:18676989; Itsn1<tm2.1Mapr>/Itsn1<tm2.1Mapr> PMID:18676989
- Brca2: Brca2<tm1Hst>/Brca2<tm1Hst> PMID:12619154; Brca2<tm1Cam>/Brca2<tm1Cam> PMID:9537225; Brca2<tm1Cbl>/Brca2<tm1Cbl> PMID:9398843; 1 more
- Pcdha9: Pcdha9<em1Zhxu>/Pcdha9<em1Zhxu> PMID:38467605; Pcdha9<em2Zhxu>/Pcdha9<em2Zhxu> PMID:38467605
